# ESR1 (estrogen receptor 1) (part 1 of 12)

Organism: Homo sapiens
Source: UniBind robust binding sites
Method: ChIP-seq peaks with a well-placed motif match, within 1000 bases of a transcription start site; from most of the collection's experiments

Genes with a site, most supported first (30598):
FKBP4, RNF223, GREB1, MIR5093, MIR4429, FMN1, SCNN1A, AC011473.1, MICOS10, ENSG00000158747, MICOS10-DT, ENSG00000270136, MIR6811, LINC02130, TTC39A, DRC10, TPCN1, THSD4, ADAMTSL5, SLC25A36, ZFYVE28, RNU6-813P, EBAG9, EBAG9UORF, AL049840.4,
CTBP1, CFAP99, AL136361.1, ABCA3, EXOC1-AS1, CASP7, ENSG00000276397, MANEAL, PDZK1, HK1, RERG, ABCC11, AC005920.3, AKAP1, SLC1A5, CYP1B1-AS1, CYP1B1, SLC24A3-AS1, LINC01144, ZNF669, ENSG00000286747, LINC02620, BRI3BP, ENSG00000214900, AC005920.1,
RPS6KA2, SLC25A24, AL359258.2, LNCATV, ENSG00000289412, MSMB, KEAP1, CEACAM16-AS1, LOC124905119, TIPARP, LINC00886, TPD52L1, RPS6KL1, CCDC88C, CCDC88C-DT, ABHD17C, SRRM2-AS1, CCN5, SETD2, ENSG00000227398, ANKRD2, AC027801.1, ENSG00000227036, TFAP2C, PDCD6IP,
PDCD6IP-DT, SLC29A1, AC068580.5, ENSG00000260910, AF111167.1, MIR3614, ENSG00000288932, AFF1, C4orf36, AC124067.4, NBN, FAM174B, MAP2K7, AC010336.1, ZNF529, ZNF529-AS1, CCNP, VWA3B, ENSG00000289144, LAMC1, LINC01132, LOC124902923, MCF2L, SPPL2A, AKAP1-DT,
SEPTIN9, MIR4530, PNKD, SLC9A8, VPS26C, AP001412.1, PCYT1A, RN7SL353P, CCR6, AL121935.1, LOC124900275, LCEP1, AC015845.2, SLC16A3, SEC31A, ENSG00000289838, RALGPS2, ENSG00000273062, LDB1, CLASP2, AMOTL2, IKBKG, ZBTB37, GAS5, ME3,
GAPDH, TUBA1A, ENSG00000235280, ENSG00000289354, C5AR2, LINC02057, ENSG00000227203, FBP1, ENSG00000255966, CLUH, AC005696.1, JUND, MIR3188, RNU6-1105P, GPS2P2, FAM86EP, ENSG00000253917, AC008966.2, TUBB2B, RNU7-195P, PKP4-AS1, ENSG00000289018, ENSG00000249673, CAP2, LINC01016,
PRDX6-AS1, ACIN1, PRSS27, AC090206.1, BCL3, AL035420.1, CHDH, IL17RB, AC096577.1, MINDY1, PRDX6, CHPT1, PLEKHH1, TJP1, AC022613.2, ENSG00000230428, DPP9, AC012442.1, RETREG1, LY6E, ENSG00000247317, H3-3A, ENSG00000272562, VWA2, ALDOA,
AC093512.1, AC020978.4, AL035420.3, SH3BGR, PRUNE1, RCOR3, TCIRG1, ENSG00000289908, AL132712.1, GCOM1, MYZAP, UNKL, PPP4C, SPIRE2, AC016586.1, AL160411.1, LCA5L, ZBTB38, AC007849.1, ENSG00000287226, AL450326.3, CHST15, ENSG00000259023, ECSIT, TWF2,
PPM1M, FHDC1, LATS1, LOC645967, DCAF10, AC022387.2, KAT6B, SLC11A2, KCTD11, PRR15L, SLC25A42, LINC01431, NECAB3, AL121906.1, TFF1, PNRC2, GCLM, ETFBKMT, SYNE3, HPN, GRHL1, ITGB2, LRRC58, BTNL12P, LOC124901391,
HUWE1, BCAR3, SCGB1D2, ARRB1, ACYP1, ZC2HC1C, SYNE3-AS1, PKM, ENSG00000279591, CUEDC1, UPF1, TNS1, ENSG00000287642, WWP1, UBE2R2-AS1, LOC124904503, CSK, PCTP, ENSG00000125695, GZF1, SGO1, ENSG00000231304, ENSG00000250159, PKD2L2, SNX14,
AL359710.1, ANXA9, POGK, AL592146.1, ENSG00000235910, ENSG00000230022, UBE2I, AC120498.9, ENSG00000140650, TMEM186, LYRM1, AC009088.3, LOC124903956, OVOL2, ATP8B2, CST6, SHANK2, FUT4, MIR4513, PRSS22, AC003965.2, YPEL2, AC092567.1, ENSG00000226644, ENSG00000286022,
AL121899.4, ENSG00000268858, CCR3, PLXNB1, CDH18, ESR1, SNX10, TECPR1, DECR1, ENSG00000228450, NAB2, ENSG00000229473, TPSP2, ENSG00000251461, DNPEP, TPD52L2, ENSG00000289983, DOK7, CDS1, AL161447.2, RNU6-1013P, ETNK2, DDIT3, RASSF3, NT5DC3,
ENSG00000257327, MIR3168, BATF, RNU6-1110P, AC009118.1, LYPD6B, LINC01639, PGCKA1, ENSG00000271874, ENSG00000213204, CFAP206, DMRT2, AL360268.2, TAFAZZIN, ERLNC1, KIF21A, HMGB1, GCH1, AC007114.2, ZNF552, TACR1-AS1, NRIP1, ENSG00000289322, ENSG00000249590, AC106719.1,
VEPH1, ENSG00000288685, PCBD2, ENSG00000279799, SIRT5, ENSG00000281641, MBD6, SERPINA1, ENSG00000289541, ENSG00000263312, MIR27A, MIR23A, MIR24-2, SH3YL1, TCF7L1, ENSG00000232406, AL161937.1, LINC01275, AJ009632.2, SEMA3B, TBC1D1, LARP1, ZNF346, DCBLD1, SYBU,
USPL1, NFKBIA, ENTPD5, ENSG00000185168, ZNF823, ENSG00000289845, NSUN3, DHFR2, MIR378H, ENSG00000290644, PFDN2, NIT1, GS1-204I12.4, PARD3, KRT8, ENSG00000252192, FBXO34, FBXO34-AS1, BBOF1, AC048383.1, ETFA, MCRIP2, SLC25A19, PITX1-AS1, NIPSNAP2,
CYP51A1, CYP51A1-AS1, ACBD5, ENSG00000290026, EHBP1L1, ENSG00000289339, ENSG00000289595, FOXA1, USP31, ZNF629, AC015813.4, ARSG, SEH1L, BLVRB, SPTBN4, AC093732.2, ENSG00000232238, ENSG00000275437, DSCAM-AS1, MB, PLA2G6, RHOH, AC015987.1, ENSG00000248050, E2F2,
S100A10, FMO9P, AL360006.1, LINC02652, NTM-AS3, KRT89P, TTC6, ENSG00000280073, LOC100419503, LINC03146, TJP3, CCDC159, HSH2D, ACO2, LOC105374088, UTP3, MPC1, CRPPA, LMBR1, LPAR1, ENSG00000204055, SMG7-AS1, TASOR2, RGS10, ENSG00000257512,
AC005225.2, C14orf132, ISG20, TBKBP1, AC116025.2, PCYT2, ZNF44, PGLYRP2, DSN1, CRKL, ENSG00000224614, ANXA6, AC008641.1, RNA5SP200, TPBG, ENSG00000231170, IFRD1, ZBTB5, AL162724.1, SH2D3C, TRUB2, COQ4, PTP4A2, LOC128031832, SYT12,
ATP2B1, ATP2B1-AS1, AC001226.1, HOMER2, AC092653.1, NANP, ZNF337-AS1, CABLES2, ENSG00000275981, XXYLT1-AS1, INPP4B, TBCA, LINC01484, ENSG00000261420, RPL7P30, CLN8, KBTBD11-OT1, DLC1, SLC45A4, MLLT3, FRMD3-AS1, SLITRK4, AL450992.1, MOB2, LRP6,
MYL6, ENSG00000280138, LINC00365, AL163534.1, ACTN1, SULT1A1, ZNRF1, LRRC3C, AC090844.2, SSR4P1, AC000035.1, PHF5A, XXYLT1, TRIM2, NPR3, P4HA2, MTUS1, PCM1, KLF10, ENSG00000228918, BDKRB1, RN7SL513P, PUM2, RN7SL211P, RTKN,
LMCD1, ENSG00000288637, DDAH2, ENSG00000289853, GPSM1, DKFZP434A062, GLA, HNRNPH2, PATJ, ENSG00000271200, TDRKH, TDRKH-AS1, SHCBP1L, SMG7, LINC01348, ARID5B, ROBO3, SUCLA2, MEF2A, HAGH, FAHD1, MIR6775, EMC6, TAX1BP3, MIR4729,
RMDN2, MRPL36, TRBV7-3, DNAJC5B, ENSG00000253438, AL356489.1, CAPN2, ENSG00000289994, MYOF, MTERF2, SUCLA2-AS1, GAS6, GAS6-DT, ZNF219, AL121790.2, ENSG00000289029, MNT, ENSG00000225442, AC010761.4, AC015909.3, TOB1, RIOK3, LOC124907978, PTMA, LRRFIP1,
ENSG00000227110, NDUFS6, ENSG00000236591, LRATD2, RGS16, LZTS2, INTS5, LOC124903045, TMEM253, AL365295.2, EHD4, PLA2G4E-AS1, ENSG00000198106, SLFN5, ENSG00000269516, MIR4774, RIN2, AL121761.1, TEF, MACIR, RNF224, FHL1, AL158847.1, MIR3122, PPFIBP2,
AC004241.4, AC090016.1, ENSG00000223782, AC007686.3, SEC11A, NHERF2, ENSG00000289423, ICAM3, CLEC4OP, ENSG00000273654, NECTIN2, LINC02613, CNOT11, NNT, LOC105374901, TRMT9B, PLEC, DAB2IP, OLFML2A, AL121987.1, ENSG00000289874, MAP3K8, KRT7-AS, HSPB8, ENSG00000280311,
CDC50B, IRF2BPL, SNORA11B, ABCA17P, ZKSCAN2, ZKSCAN2-DT, MDH1, WDPCP, RNF24, RALY, RALY-AS1, AC104304.3, PLOD2, RNF4, RNA5SP160, MXD3, SLC35B2, PKIB, PERP, ENSG00000253258, ARHGEF19, ACP6, KCTD3, ENSG00000288922, ADK,
LOC124902473, P2RX7, PCNX4, PCNX4-DT, ENSG00000289340, CRIP2, UBTF, TBC1D3P1-DHX40P1, LOC105371848, USH1G, OTOP2, RIPK4, ENSG00000289513, LINC02950, ENSG00000253702, PCAT2, ENSG00000238123, RNU6-947P, NRP1, TOP6BL, MIR9-3HG, AC126696.1, AC006947.1, NDUFV2-AS1, AP005120.1,
TBXA2R, CACTIN-AS1, AC010463.3, DMPK, MLPH, ENSG00000289261, ABCC5, GALNT7-DT, NCOA4, POLD4, AP003419.2, LOC105369728, ENSG00000291107, LOC105371062, CPPED1, ENSG00000266527, TTC39C, SKA1, BSG, RAVER1, GADD45GIP1, RRAS, SLC9A2, SPATA2, SNAI1,
GATA2, ENSG00000214289, SRD5A3, ENSG00000288695, HERC5, USP53, ENSG00000178636, ENSG00000253125, TP53INP1, SACK1A, NDUFB9, TATDN1, TLE1, ERRFI1, MIR760, AL049796.1, AL390856.1, EIF3A, ENSG00000289126, MACROD1, ENSG00000279459, TMBIM6, CYP1A1, SPSB3, LINC02186,
AC005632.6, MIR3935, DDX5, ENSG00000278200, ENSG00000289140, UCA1, FUT1, RRM2, TP53I3, MGAT5, AC007879.1, ENSG00000271486, ZNRF3-AS1, MITF, ENSG00000244541, ENSG00000240875, MYOT, FAM3C, MIR3622B, SMARCA2, CFAP45, MIR4259, ENSG00000287040, RPL23AP23, LINC02747,
ENSG00000256176, SPRY2, RN7SL683P, AF111169.2, NUBP2, CEP95, SSTR2, ENSG00000264860, ENSG00000267751, PCYOX1, SLC26A1, ENSG00000290022, ENSG00000249955, ENSG00000260239, H4C2, ENSG00000204110, ENSG00000236347, MIR550A1, MIR550B1, ARPC1B, ARHGEF39, PIP5KL1, TBL1X, MIR9-1HG, CAPN8,
FADD, EEA1, SLC25A15, ADPRHL1, MIR4715, NCOA1, STOX2, ENSG00000234261, CADPS2, ENSG00000285821, MIR3622A, GSN, SSNA1, ANAPC2, SLC10A3, ENO1, ENO1-AS1, RBM15, RBM15-AS1, AL078645.1, RHOU, AP3M1, CD59, OVOL1, ENSG00000256372,
ENSG00000275527, URAHP, MIEF2, PDCL3, CLNK, LUCAT1, Metazoa_SRP, LMNB1, ENSG00000251670, MIR4634, RPS25P7, RALA, AC004837.4, ENSG00000271064, ZNG1E, ENSG00000279935, TMSB4X, RN7SL326P, ENSG00000232212, AC067750.1, BMPR1A, LIMA1, LINC02985, AL355338.1, LINC02352,
SEMA4B, ENSG00000272888, CHD9, NQO1, NQO1-DT, ENSG00000275688, CCL15, CYP4F11, ZNF225-AS1, ZNF225, LOC124900530, TANK, ENSG00000224467, CERS6, FOXP1, ENSG00000242741, ENSG00000249689, HLA-C, ENSG00000288813, RNU7-54P, LINC-PINT, CREB3L2-AS1, MID1, PLAC1, FLNA,
AC245140.3, TTC39A-AS1, AL589990.1, ELF3, ANXA11, SHTN1, AC023283.1, POU2F3, SMAD3, FLYWCH1, ENSG00000260082, AC106886.3, ENSG00000265262, ZNF331, SIX2, EIF4E2, TIGD1, MIR5001, RNU6ATAC38P, RPL29P35, SLC17A9, PIGP, PDGFB, EDEM1, AC026202.3,
TMCC1, LINC00885, HNRNPD, ENSG00000272677, ABCG2, LINC02863, ENSG00000231881, RP1, NINJ1, ENSG00000238290, LINC01778, AL136115.1, TACSTD2, COMTD1, MUC5B, ST3GAL4, KLRF2, AC084018.1, AL354674.1, GPRC5C, ANKRD12, PPP4R1, GATAD2A, RN7SL566P, DTNB,
Y_RNA, ENSG00000240006, ENSG00000289219, LMNB1-DT, PROP1, PDK4, ZNF3, C8orf76, NR0B2, INKA2, INKA2-AS1, DNAJC1, ENSG00000226808, LINC02658, ADIRF, FAR1, ENSG00000248903, BIRC3, LOC124900305, LETMD1, SLC25A30, ENSG00000251015, G2E3, ARID4A, E4F1,
FAAP100, AC011731.1, ENSG00000228835, CCDC68, SCGB2B2, ZNF302, ENSG00000279329, NCCRP1, IRGQ, EIF2AK3, SYNDIG1, ADRM1, RGS19, OPRL1, PISD, ANKRD28, ALS2CL, ENSG00000285635, ENSG00000248092, NPY6R, AL353152.1, SNORA63, MIR550A2, MIR550B2, PRKAG2,
LINC00536, MVB12B, LINC01555, SSH3, AC068987.2, TBC1D30, AC027290.1, ENSG00000279268, TNFRSF12A, ENSG00000261226, RN7SL622P, LINC01443, ENSG00000265758, ENSG00000267519, ECH1, ENSG00000242136, LINC03050, BOLA3, BOLA3-DT, ENSG00000289875, FAM3B, BX539320.1, ABLIM2, RBM47, ENSG00000290407,
PRRC1, RNF144B, TES, ISCA1, LINC02846, ENSG00000283234, MAST2, LINC01359, DHCR7, DHCR7-DT, DCUN1D5, ABAT, DNAJA2, DNAJA2-DT, PSKH1, LOC105371354, MIEN1, AC093330.3, LRRC8E, COX7A2L, LINC02221, IQGAP2, CCDC86P2, SNX9, ZKSCAN1,
AC100872.2, ERMP1, RXRA, SLC25A5, HMGCL, AL591845.1, RNU5E-6P, LINC01682, BSCL2, HOMEZ, DDHD1, GCHFR, ZG16B, AC116348.3, RAP1GAP2-AS1, MIR324, LOC124904642, ENSG00000227799, PLCG1, PLCG1-AS1, ZNF621, ENSG00000244300, ZMAT3, ENSG00000280352, RPL36AP21,
HLA-DRB6, LINC00208, OSR2, SAMD12, NFX1, IGSF3, S100A16, AL592295.4, CD34, TACC2, CYP2R1, ENSG00000284969, TRIM29, ENSG00000245904, STON2, SLC27A2, TNRC6A, BRCA1, FDXR, ZNF491, AC008543.5, MIR935, LINC03052, ENSG00000291126, SLC25A12,
ERG, PIM3, AC139887.1, FGFBP2, KCNQ5, ENSG00000285844, RNF19A, SLC46A2, MIR4669, EXD3, NOXA1, ICMT, ICMT-DT, NBPF1, DENND2D, RN7SL612P, PIK3C2B, MAPK8, TYSND1, SHOC2, BBIP1, CDC42BPG, ENSG00000255200, HIKESHI, BTG1,
NACAP8, CDK17, RHOF, ADGRD1, DCLK1, KHNYN, AL049839.3, TMOD3, RAB11A, LDHD, PEMT, GDPD1, AMZ2P1, CARD8, RALGAPA2, BLCAP, ENSG00000225978, HAR1B, ENSG00000274915, TCEA2, MIR99AHG, MTFP1, ENSG00000287236, FXR1, SLC49A3,
EPB41L4A-AS3, NHLRC1, HEBP2, ADAP1, ENSG00000279005, WNT16, SLC4A2, BAG1, LOC105376292, AL137027.1, C1orf216, CHI3L2, CSRP1, CD55, ESRRA, MLEC, MLXIP, LCP1, ENSG00000271198, NBR1, ENSG00000267002, CYGB, IGLJCOR18, MIR6886, ZNF565,
ENSG00000290050, ENSG00000184012, MAFF, AL121672.3, MED12L, ENSG00000280104, SLC22A23, TFAP2A, LINC02532, HINT3, ARFGEF3, ENSG00000215878, LOC105375118, SRI, LINC01003, SLC7A2, OSGIN2, CHMP5, CORO2A, SLC25A6, STS, MROH7, MROH7-TTC4, SERBP1, C1orf162,
ADAR, ENSG00000228917, RGS8, PPRC1, RPS15AP29, MIR4692, ENSG00000255669, PLEKHG6, ENSG00000290863, WBP4, ARHGEF7, PRKCH, AC005606.1, ENSG00000267340, MSI2, CASKIN2, CYTH1, MIR8078, ROCK1P1, ZNF799, ENSG00000268744, CYP4F3, RPL37P11, ENSG00000130703, APP,
ANAPC13, ANXA3, CCDC125, NDST1, SERPINB6, ENSG00000273084, LINC02983, TRGJP, TARP, TRBV7-2, TAGLN2P2, AL513122.2, SLC45A1, PPP1R12B, ENTPD1-AS1, AP003059.2, BORCS5, LOH12CR2, RN7SL737P, RNF10, LOC128071547, DCAF4, SPATA7, BAG5, COA8,
ENSG00000256500, ENSG00000240163, SMARCD2, DTNA, ENSG00000289867, TRIP10, SLC44A2, LPAR2, CEBPG, PPP1R12C, MAT2A, MRPL35, ATP5MC3, ZNF337, ENSG00000226465, STMN3, SLC19A1, MIR563, SNCAIP-AS3, MEI4, MIR7705, C9orf152, YRDC, C1orf122, FMO1,
CC2D2B, SFXN4, CTSD, SYT8, AC079296.2, MS4A15, ENSG00000290057, LRRC23, OXA1L, OXA1L-DT, ASPG, ENSG00000288872, RAB26, TBX6, CX3CL1, PPIAP48, SLC7A6, AC025280.3, ENSG00000260498, SHBG, UNC13D, LOC105371956, AC018761.3, AC010327.8, RNF144A,
GRASLND, PARTICL, CCDC138, ENSG00000289385, ENSG00000250247, PRR16, RNU2-8P, TRIM56, TCAF1, YWHAZ, AZIN1, ENSG00000289653, GADD45G, SCMH1, AC093151.8, COA7, LOC101927143, STAM, STAM-DT, AL355501.1, AC063962.1, ANKRD1, LINC02762, ACACB, SIRT4,
UPF3A, TINF2, ENSG00000289979, AHSA1, VIPAS39, DNAJA4, RN7SL346P, TPPP3, DPEP3, SAT2, SEC14L1, GPR108, GIPR, LOC105373682, RPL37A, RPL37A-DT, ENSG00000274949, PTTG1IP, ENSG00000289009, TANGO2, ENSG00000241990, ENSG00000197099, LINC01258, RANBP17, LNC-LBCS,
SRSF3, ENSG00000216378, CD164, AL359711.2, UTRN, TNS3, KPNA7, AC004918.4, MATN2, ZHX1, TOP1MT, LRRC37A5P, DLG3, MUC1, TOR1AIP1, AL353708.3, AL138778.1, LRRN2, WDR37, IDI1, ENSG00000255007, ROM1, EML3, LOC100420801, ENSG00000289903,
WDR89, LOC105370532, FRMD5, GABPB1-IT1, GABPB1, AC007950.2, COX5A, SEC14L5, POLR3E, RNU1-123P, RN7SL381P, LINC01819, OBSL1, LOC105373888, CT75, RNF228, MIR149, GPC1-AS1, BX322559.1, BCR, BCRP8, LINC02554, TBC1D22A, MTCO3P47, SNX4,
ENSG00000225742, SH3TC1, LINC01093, CAST, FOXC1, PRAG1, RPL19P14, GRHL2, GRHL2-DT, ENSG00000289048, ENSG00000289050, ZNG1A, GNB1, AL121988.1, ENSG00000237352, TBC1D12, RPS6KA4, CD63, WSB2, SLC7A8, LOC105370777, USP3, RBL2, DLG4, TLCD1,
TMC6, ARRDC2, BCAM, SCARNA6, DSTN, AL049594.1, ARHGAP40, EYA2, AL357033.3, HDHD5, HDHD5-AS1, ENSG00000276675, HPS3, ENSG00000226652, AC095057.2, UGT2B15, SAR1B, CATSPER3, LOC105374971, AL023693.1, GPER1, VPS50, ENSG00000253320, TTC39B, RASEF,
ZNF169, MIER1, BOLA1, CSRP1-AS1, AL161640.1, DUSP5, MIR5691, TMEM52B, IGFBP6, ANKRD52, C1QTNF9, ENSG00000258636, ENSG00000289436, LOXL1-AS1, GDPGP1, CIB1, ENSG00000284626, ENSG00000289200, TXNDC11, ALDH3A2, RNU6-450P, GALK1, AKAP8, AC005785.1, FXYD3,
AC104794.4, SERTAD2, NOL4L, NKIRAS1, LINC01471, DNAJB11, TBCCD1, UBXN7, NAAA, TARS1, ENSG00000249572, ZSCAN31, Z97989.1, VNN2, RBM11P1, PACRG-AS1, LINC03211, HBP1, ATP6V0A4, AL499602.1, LINC01503, LINC01342, SCMH1-DT, AL592431.2, CLCC1,
CHD1L, LEFTY3P, ENSG00000285712, PLEKHS1, TSPAN4, SCAT2, SH2B3, CEP128, ENSG00000289932, APRT, MYL12B, MYL12-AS1, CTDP1, CTDP1-DT, AC068473.5, POLRMTP2, MED26, ENSG00000141979, OTOF, LTBP1, MGAT4A, DYNC1I2, IDH1, URB1, ENSG00000256073,
IGLVIV-53, TRIOBP, ULK4, PPP2R3A, DIPK2A, ADH5, LOC100507053, ISL1-DT, ZNF366, SEC24A, ENSG00000289368, FKBP5, GLI3, ENSG00000275875, CA8, LOC100420057, ENSG00000231468, ENSG00000204060, KIF2C, ENSG00000267561, AL390066.2, RNVU1-27, PMF1, PMF1-BGLAP, GAD2,
PTDSS2, MADD, WNT5B, ST6GALNAC4P1, ENSG00000289208, KLC1, ENSG00000259354, ENSG00000259275, CACNA1H, MRPS34, EME2, IQCK, VWA3A, LOC105371129, AC068418.1, NR1D1, LRRC59, AC139149.1, MTA3, LINC01291, ENSG00000228098, INHA, DIS3L2P1, LAMA5, ENSG00000255568,
IGLJ4, IGLC4, LGALS1, LINC01656, ENSG00000182257, UBXN7-AS1, NSD2, SMIM20, NIPAL1, CNGA1, RASGEF1B, LINC01411, LINC02980, H4C8, AGR2, ADCK2, ELP3, MROH1, ENTPD8, STK26, PGD, TDRD5, EPRS1, LINC01264, KIFBP,
LOC124902559, ENSG00000255427, ACAT1, AP002433.1, CAPRIN2, LINC00941, AC010198.1, KRT80, PA2G4, ENSG00000279121, MIR5694, ITPK1, TEX22, ENSG00000259579, ENSG00000278987, PLA2G15, ACADVL, AC011840.3, ENSG00000279431, MTMR4, SNHG20, SCARNA16, MIR6516, CGREF1, ENSG00000204670,
RNU6-563P, ARFGEF2, TPRA1, NUDT16-DT, UGDH, UGDH-AS1, SEC24B-AS1, AHRR, TTC33, G3BP1, LOC100652758, LINC01366, ENSG00000288615, ENSG00000253959, ENSG00000289447, ENSG00000234336, HUS1, AC019257.9, MTDH, AP000424.2, TYW2, SLC33A2, ENSG00000287750, RBM18, MRRF,
STARD8, MTHFR, MKNK1, DNAI4, ENSG00000289394, TAGLN2, ENSG00000289432, BCL9L, WNT1, SPATS2, CT62, DNAJA4-DT, ZNF263, IL4R, AC106739.1, BANP, AC015936.2, ENSG00000289147, FUT5, ZNF146, LINC02579, TMEM127, ENSG00000225496, HSPD1, UGT1A6,
HM13-AS1, RBBP8NL, LOC105372710, SAMD10, BRWD1, DBR1, ENSG00000250039, HERC6, SEC24B, MGST2, RNU6-1079P, ENSG00000290051, AL138830.1, SUMF2, SEMA3C, ENSG00000242588, ENSG00000273270, LINC01602, AP002982.2, AL354919.1, NDUFS2, AL160291.1, JMJD1C, PAWRP1, ENSG00000260877,
LINC02873, FGD4, ENSG00000258253, SRSF9, C12orf43, SUGT1P3, ENSG00000259068, ABCD4, AC090181.2, GFER, MLST8, ENSG00000262420, CCNYL7, ENSG00000280152, OSGIN1, AC005726.2, ANKRD40, DHX40, ZNF415P1, ENSG00000263748, TMEM259, C19orf44, CALR3, CLEC11A, LPIN1,
CALM2, TGFA, GPR39, LOC105372686, DYRK1A, IGLV2-33, RBM6, TBC1D9, ENSG00000273472, NOAZFP, BASP1, BASP1-AS1, ENSG00000250362, ENSG00000197536, ENSG00000283782, MGAT1, F13A1, DSP-AS1, ARL4A, AKAP9, EPHA1, ZNF746, MTCO1P47, EXT1, AC108002.1,
GBA2, RGP1, SPIN1, C9orf50, ENSG00000226944, DHRS3, ENSG00000288927, KCNA2, TRIM45, RPL23AP15, CAPN9, MIR3158-1, MIR3158-2, RAB11FIP2, CASC2, DEAF1, AC107884.2, BTBD18, ALDH3B1, ARAP1, P2RY6, MDM2, ENSG00000285030, GMPR2, NEDD8,
NEDD8-MDP1, MAPK1IP1L, MIR4505, DNAJC17, ZFYVE19, CLDN6, ADGRG1, ENSG00000260851, CENPN, AC005920.4, TUBB6, ZNF358, LMTK3, MTIF2, ENSG00000287250, ASTL, PAX8-AS1, MAP3K2, FOXS1, DLGAP4, ATP5F1E, ENSG00000289837, AP001437.1, AP001437.2, ENSG00000273137,
SEC62, FHL1P1, ENSG00000254233, ENSG00000253852, SERPINB9, ZNF165, HLA-F, ENSG00000225864, CDKN1A, SESN1, LINC00574, ENSG00000224897, SLC35B4, SPIDR, MAL2, SACK1H, FMR1, FMR1-AS1, ENSG00000274086, RNF207, SERINC2, C1orf56, ENSG00000289103, QSOX1, PGM2L1,
AP001085.1, MIR548AL, ENSG00000257415, LINC00173, TCTN2, ZNF605, LOC124903064, GTF3A, ENSG00000279025, FREM2, HSPA2-AS1, ENSG00000261635, ENSG00000234337, ENSG00000260410, KIAA0513, SGTA, RPL18A, COQ8B, LINC01816, GCC2, MAP3K2-DT, ACVR1C, IKZF2, CFAP61, LOC101927377,
ENSG00000289329, STAU1, BCAS1, PDXK, BCL2L13, CHCHD4, TMEM43, RNU6-243P, SNRK, ENSG00000184220, ATP10D, ENSG00000286294, ENSG00000249494, AFF4, AFF4-DT, ENSG00000280161, ENSG00000285639, ENSG00000287089, KCTD20, PXT1, PRICKLE4, LINC02518, AKAP7, BNIP3P11, RPS14P10,
ENSG00000253455, TPD52, OTUD6B, OTUD6B-AS1, TMC1, AL133477.3, H2AL3, MIR4328, MACF1, AL445205.1, ENSG00000223896, ENSG00000228420, ZMYND11, FBH1, ANKRD16, ENSG00000235410, EXT2, RPS6KB2, ALDH3B2, VPS11, LOC124902769, SLC38A1, ERBB3, KDM2B, ORAI1,
CLIP1, LINC00297, NFATC4, ENSG00000259155, LINC00216, DAPK2, IDH2, AC026461.3, ZFHX3, GSE1, VEZF1, ENSG00000277013, KLK6, MCEE, MPHOSPH10, FHL2, AC068282.2, FASTKD1, RAB17, RAB17-DT, NNAT, GOLGA4, DALRD3, NDUFAF3, AC096920.1,
GBE1, RNF7, ENSG00000285558, CXCL9, LOC101927259, AC074194.1, RFESD, SH3RF2, GRXCR2, RAB24, PRELID1, HMGN4, ENSG00000219163, LOC124900229, EPB41L2, RN7SL366P, AMZ1, GTF2IRD1, LSMEM1, AHCYL2, ENSG00000239911, AC099552.5, ENSG00000287959, TESK1, ENSG00000288586,
RAD23B, NIBAN2, ENSG00000288816, CLCN6, CROCCP2, USP48, ENSG00000227857, GNG5, RNVU1-14, AC245014.3, RNVU1-6, ENSG00000233396, AC239799.2, OAZ3, S100A2, LDB3, AL358613.2, ENSG00000239559, CCDC90B, ENSG00000255234, GPRC5A, AC022509.4, MIR5700, LINC02343, TBC1D4,
CHMP4A, ENSG00000254692, ENSG00000258536, LOC124903387, MIR203A, MIR6765, ENSG00000290038, SH2B1, AC099508.1, AC100791.3, BCL2, ZNF414, RFX1, AC022098.4, ENSG00000288773, BRSK1, EIF2AK3-DT, LINC00471, CRNKL1, ABHD12, GINS1, CBFA2T2, LINC01270, PACSIN2, RUVBL1,
CEP70, LINC02067, RNU6-733P, MSMO1, CDKN2AIP, PSD2-AS1, ARAP3, RUFY1, DSP, ENSG00000290062, SLC39A7, RXRB, LOC102724087, ENSG00000290095, AC068228.3, TUSC1, SYTL5, ENSG00000236751, ENSG00000226820, ENSG00000289923, DUSP9, ENSG00000269896, HOOK1, SPATA1, SETDB1,
AL589765.2, AL589765.5, THEM4, IGSF9, ADCY10, CDC73, AL356310.1, ENSG00000227925, LINC02669, ZNF32, TDRD1, ALKBH3-AS1, AC087521.3, LRRC51, CLDN25, PAFAH1B2, MIR4492, VDR, HOXC13, DUSP6, ENSG00000280088, BCL2L2, MIR203B, ANXA2, USP3-AS1,
ENSG00000286505, BCAR1, PFN1, FLCN, ENSG00000264187, MYO18A, KRT23, GNA13, ACTG1, ATG4D, ENSG00000289539, ZNF428, CLPTM1, AC010327.5, AC010327.7, ZNF8-ERVK3-1, ZNF8-DT, ZNF8, AC103563.2, RPRM, TRPC4AP, ENSG00000226580, LINC00160, ENSG00000238141, THUMPD3,
AC026191.1, ENSG00000244119, ENSG00000278234, DCLK2, LOX, AC011416.3, ENSG00000279821, SQSTM1, ENSG00000217078, IBTK, RHBDD2, EFCAB10, OPLAH, RGS3, CCDC187, PHPT1, PRICKLE3, HS6ST2, PEX10, KLHL21, ENSG00000186301, PPIH, LOC107984948, LOC101926907, ALG14,
GPSM2, ADAMTS4, ARID4B, GGPS1, GPRIN2, TOLLIP, SCUBE2, NUMA1, LRTOMT, MRPL48, LOC102723838, ENSG00000257225, CSRP2, ALDH1L2, PARP2, AL355075.4, RPPH1, PPCDC, SIN3A, AC023034.1, PDE8A, TSC2, ST3GAL2, CTNS, SHPK,
ENSG00000262304, RNF222, AC099811.5, EPN3, CYB561, GATA6, GATA6-AS1, NPC1, CIRBP, KANK2, DMKN, ENSG00000278999, ZNF513, RPIA, ENSG00000237753, SFT2D3, RNA5SP105, TTLL9, EPB41L1, TFF2, ENSG00000280216, AL008718.2, GPD1L, FILIP1L, AREG,
LIN54, PABPC4L, NIM1K, AC026726.1, ATOX1, BOD1, ENSG00000289467, UBR2, ENSG00000286452, PSMA2, LINC00957, ENSG00000285596, ENSG00000290758, AGAP3, ENSG00000288985, OXR1, CYRIB, SLC52A2, SNAPC3, NXNL2, ZER1, RABL6, ENSG00000288873, RNF229, ENSG00000270446,
PER3, PHACTR4, NFIA, LAMTOR5, LAMTOR5-AS1, LAMTOR2, C1orf226, MPC2, DCAF6, IL20, MTARC1, ACTR1A, MIR4681, SLC1A2, IFTAP, RAG2, ATG13, HARBI1, DPP3, ENSG00000255517, LINC01488, HOXC13-AS, RPL3P4, ENSG00000234648, GLDN,
SENP8, ENSG00000260483, TMEM266, LINC02348, ENSG00000279255, CLDN9, HMOX2, NMRAL1, EMP2, PDXDC1, AC099518.6, ENSG00000271623, SULT1A2, PAWRP2, ENSG00000280211, RIPOR1, VPS9D1-AS1, DRC4, SLC43A2, MED11, AC020558.1, AC010761.6, ENSG00000279199, SMIM5, TGIF1,
CFD, MIR6803, ENSG00000229550, HNRNPA1P57, LINC01873, CTDSP1, CHMP4B, ZNF341-AS1, SLC25A1, UPK3A, GOLGA4-AS1, VIPR1, ITGB5, CHCHD6, NMNAT3, CYP4V2, IRX4-DT, ENSG00000251062, SPMIP10, RAD50, LINC02159, LINC01485, GRK6, LINC01962, ENSG00000276576,
CDCA7L, COA1, ADCY1, AC211433.2, UPK3B, REEP4, RNA5SP272, RNU6-925P, MIR4664, FBXL6, QNG1, RN7SL30P, NAIF1, SLC27A4, DYNLT3, RNF128, ENSG00000224963, ZBTB40, LOC124904613, RUSC1, UBQLN4, MYOG, NEK2-DT, ENSG00000286231, BMS1,
ERCC6, ANK3, OLMALINC, ENSG00000289301, LINC00867, TMEM109, TMEM109-DT, TMPRSS13, PRDM10, PRDM10-DT, DENND5B, PCED1B-AS1, COXFA4L2, WASHC4, ENSG00000279283, LINC00462, ENSG00000258175, EML1, ENSG00000258748, OAZ2, MYO9A, ABHD2, AC013565.3, VASN, PRM3,
LOC124900380, FBXL19, FBXL19-AS1, RUSF1, RUSF1-DT, CHD3, AC055811.3, RSAD1, RALBP1, PTPN2, AC018529.1, NCLN, ITPKC, LONRF2, AC017002.6, PLEKHB2, AC019197.1, NFE2L2, MIR1302-4, AC013726.1, ENSG00000235151, AHCY, TGIF2, CDH26, ENSG00000228340,
ENSG00000230198, CBR3-AS1, TFF3, MIR6070, ELP6, ADPRH, ENSG00000272967, RYK, FAM193A, LOC105377329, ARLN, AC078850.2, C4orf46, ETFDH, FLJ38576, ENSG00000250222, AC072054.1, RAPGEF5, CYP3A43, FIS1, EFCAB10-AS1, MIR3926-1, STAU2-AS1, PLEKHF2, CFAP418,
SLEAR, AC083841.2, LOC107984035, ASTN2, GAPVD1, CCDC183-AS1, MAOA, TAS1R3, PHF13, WDTC1, ENSG00000224311, RNVU1-15, PRCC, KIAA1614-AS1, ENSG00000286600, ACTG1P25, CD46, MTR, ENSG00000237936, DKK1, PRKG1-AS1, UQCC3, MEN1, CLCF1, ENSG00000256514,
P2RY2, LOC124902709, RAB30, NCAPD2, MRPL51, HDAC7, DDX23, CNOT2, PRANCR, RNA5SP371, SPATA13, PARP4, SERPINA6, AL118558.3, ENSG00000289482, HSP90AA1, RPL32P30, SNRPA1, SNRPA1-DT, LOC124900372, ZNF174, ZSCAN32, ANKRD11, KRTAP3-1, SLC16A5,
GRB2, ERLN, LOC124904382, ATP5F1D, FEM1A, C3, DPF1, RABAC1, PTPRH, CLIP4, ATL2, ENSG00000289082, ZC3H6, STEAP3, FAM168B, HSPE1, HSPE1-MOB4, SPEG, PCNA, RPL12P3, ZMAT5, UQCR10, TOM1, AL008635.1, MICALL1,
MRPS25, LINC03051, LPP, JAKMIP1-DT, SELENOP, HEXB, ATP6V0E1, UNC5A, FLOT1, ENSG00000272273, PHF10, RP9P, ENSG00000289108, ZC3HAV1, ZNF775, HR, HRURF, CFAP418-AS1, LY6D, ERP44, INVS, FIBCD1, PFKFB1, KLHDC7A, TAF12,
AL450468.2, LINC02798, RUSC1-AS1, SCYL3, DDX59, ENSG00000234678, ENSG00000291234, NEK2, KIAA1217, SLC25A16, GLUD1, CD151, LDHA, E2F8, PDHX, APIP, LBHD1, NADSYN1, RNF121, XNDC1N, XNDC1N-ZNF705EP-ALG1L9P, LOC124902826, SSPN, DENND5B-AS1, SMARCC2,
AC073896.4, RFC5, EP400P1, PXMP2, POLE, ENSG00000256632, LINC00426, TRIM13, MIR3613, ENSG00000258711, CHURC1-FNTB, CHURC1, ENSG00000259687, WDR20, KIF26A, ENSG00000289840, AC013356.2, LOC124900354, NTHL1, AC009102.2, FCSK, KSR1, DUSP3, ENSG00000263293, ST6GALNAC2,
MFSD11, SRSF2, CABLES1, ISYNA1, SPAST, LOC124900521, FAM110A, CDS2, CST5, TGIF2-RAB5IF, QTRT2, CCDC191, ENSG00000288667, NUDT16L2P, NAALADL2, ENSG00000214145, MIR943, JAKMIP1, C4orf50, SAP30-DT, CFAP90, C9, TFAP2A-AS2, TRIM27, TRIM31,
GPANK1, MOCS1, TUBBP9, CDC50A, TMEM30A-DT, IFNGR1, EPM2A, AL023806.1, MTHFD1L, CLDN4, HIP1, ASB15, MCM4, LOC124906712, ENSG00000253669, DGAT1, SLC44A1, TTLL11, TMEM250, BX088723.1, TSC22D3, ELF4, ENSG00000215790, ENSG00000289380, MYOM3,
RPL26P8, PAFAH2, TCEANC2, TMEM59, MIR4781, AL357673.2, UAP1, ENSG00000259788, IVNS1ABP, DDX59-AS1, LINC02815, OTUD1, AL512603.2, DDIT4-AS1, FAM86GP, RNU6ATAC33P, LOC105369329, AP003068.1, SLC37A4, NINJ2, WNK1, PRDM4, TRDD3, RNU6-8, MIR4708,
MAP3K9-DT, SNORD114-2, ATP5MJ, CA12, ZSCAN2, AC106028.2, LOC105370987, AC133550.3, CTF1, IST1, COX4I1, EMC8, PIMREG, PMP22, TMEM11, TMEM11-DT, PSMD3, NMT1, CBX1, AC009720.1, RNU6-1158P, TBX2, AC005746.2, ENSG00000267280, MIR3678,
LINC00662, LINC02987, AC010504.1, FFAR2, CIC, AC092306.1, TOMM40, ENSG00000267282, ERCC1, ENSG00000279407, ZSCAN5A, RBM45, ENSG00000291279, SALL4, UCKL1, HSPA13, RANGAP1, BHLHE40, ZNF148, ENSG00000289324, LINC02614, SSR3, AC131211.1, GRPEL1, ARHGEF38,
ENSG00000250522, ENSG00000278905, BRD8, KIF20A, ENSG00000230438, DDR1, CSNK2B, ENSG00000263020, MAP7, NHSL1, CCDC170, ENSG00000146521, MINDY4, CD36, AC003991.1, ZNF804B, TMBIM7P, CALCR, LOC105375440, ENSG00000213050, WDR91, ENSG00000279041, CCN3, ENSG00000225511, ZBTB43,
ENSG00000288956, VAV2, USP9X, UPRT, AL360012.1, RNU11, RNA5SP48, TM2D1, JAK1, ENSG00000225446, LINC02609, SLC19A2, Z99572.1, ZFAND4, SHLD2, BORCS7, ENSG00000270316, AL358790.1, AL121929.1, TM7SF2, STARD10, ENSG00000197376, CSRNP2, SPRYD3, PPM1H,
AC007656.4, AC137590.2, PRECSIT, ZBTB25, ZBTB1, MAP3K9, GCAWKR, HBA1, MGRN1, ENSG00000278922, GOT2, ENSG00000245768, KDM6B, LHX1, LOC124904138, ENSG00000288877, DCAKD, AC015813.1, SYNGR2, ZNF181, AC020910.5, ZNF224, AC011481.1, LOC93429, PPP5C,
LOC100506405, RTN4, PPP3R1, LINC01293, ENSG00000231292, POLR2D, ENSG00000232121, RTEL1, GAL3ST1, POLDIP3, Z93241.1, RNU12, VGLL4, SLC4A7, SPATA12, ATXN7, TOMM70, LNP1, EEFSEC, SKIL, LINC02026, LINC02466, LINC02465, SAP30, LNCBRM,
FCHO2, ENSG00000272081, FAM151B, FAM151B-DT, DIAPH1, FBXW11, GCNT2, ENSG00000227803, MYO6, MAP7-AS1, AL354892.1, COXFA4, AC007029.1, KIAA0087, ENSG00000280255, DPY19L2P1, BCAP29, AC004839.2, CDK5, SH2D4A, ACER2, LOC124902204, MIRLET7A1HG, CDC14B, NALT1,
ENSG00000276940, FUNDC1, ENSG00000290045, MMACHC, CCDC163, FDPS, KLHL12, ZC3H11A, ZBED6, AC073367.1, RAB18, ENSG00000227121, ENSG00000289158, USP54, CPEB3, GSTO1, ENSG00000241228, AP003419.3, C11orf24, LOC105369363, ENSG00000285693, ENSG00000256347, C2CD3, PPME1, RPS4XP12
